GO term: protein lipoylation
Species: Escherichia coli K-12
Database: Gene Ontology annotations
Description: The lipoylation of peptidyl-lysine to form peptidyl-N6-lipoyl-L-lysine.
Identifier: GO:0009249
Synonyms: peptidyl-lysine lipoylation; protein-lipoic acid cofactor linkage
Parent terms: is a peptidyl-lysine modification; is a protein maturation
Aspect: biological process
Evidence codes: IDA direct assay; IEA electronic annotation; IMP mutant phenotype

Genes annotated directly (3):
- lipA (lipoyl synthase): involved in, IEA
- lipB (lipoyl(octanoyl) transferase): involved in, IEA
- lplA (lipoate--protein ligase A): acts upstream of or within, IMP PMID:8206909 | involved in, IDA PMID:16384580; IEA
